positive regulation of protein export from nucleus
Schizosaccharomyces pombe, Gene Ontology annotations

Any process that activates or increases the frequency, rate or extent of directed movement of proteins from the nucleus into the cytoplasm.

Identifier: GO:0046827
Synonyms: positive regulation of protein export from cell nucleus; positive regulation of protein export out of nucleus; positive regulation of protein transport from nucleus to cytoplasm; positive regulation of protein-nucleus export; up regulation of protein export from nucleus; up-regulation of protein export from nucleus
Parent terms: is a positive regulation of nucleocytoplasmic transport; is a regulation of protein export from nucleus; is a positive regulation of intracellular protein transport
Regulates: positively regulates protein export from nucleus
Aspect: biological process
Evidence codes: IMP mutant phenotype

Genes annotated directly (4):
- pim1 (RCC1 family Ran GEF): involved in, IMP (happens during cellular response to oxidative stress; has input pap1) PMID:9585505
- cgs1 (cAMP-dependent protein kinase regulatory subunit Cgs1): involved in, IMP (happens during cellular response to glucose starvation; has input pka1) PMID:18621924; IMP (happens during cellular response to salt stress; has input pka1) PMID:18621924
- pka1 (cAMP-dependent protein kinase catalytic subunit Pka1): involved in, IMP (has input rst2) PMID:11739717
- plo1 (Polo kinase Plo1): involved in, IMP (has input mid1) PMID:9852154
